Organism: Homo sapiens
Source: miEAA, GO Annotations indirect mature

microRNAs (87):
hsa-miR-125b-2-3p, hsa-miR-1273h-5p, hsa-miR-1283, hsa-miR-1292-3p, hsa-miR-149-3p, hsa-miR-1827, hsa-miR-187-5p, hsa-miR-24-3p, hsa-miR-26b-5p, hsa-miR-30b-3p, hsa-miR-30c-1-3p, hsa-miR-30c-2-3p, hsa-miR-3122, hsa-miR-3165, hsa-miR-340-3p, hsa-miR-363-5p, hsa-miR-3664-3p, hsa-miR-3672, hsa-miR-3689a-3p, hsa-miR-3689b-3p, hsa-miR-3689c, hsa-miR-383-3p, hsa-miR-3913-5p, hsa-miR-3929, hsa-miR-4252,
hsa-miR-4282, hsa-miR-4284, hsa-miR-4433a-3p, hsa-miR-4457, hsa-miR-4478, hsa-miR-4486, hsa-miR-450a-1-3p, hsa-miR-4649-3p, hsa-miR-4649-5p, hsa-miR-4695-5p, hsa-miR-4728-5p, hsa-miR-4768-3p, hsa-miR-4786-3p, hsa-miR-4793-3p, hsa-miR-4797-5p, hsa-miR-483-5p, hsa-miR-485-5p, hsa-miR-508-5p, hsa-miR-510-5p, hsa-miR-512-5p, hsa-miR-513b-5p, hsa-miR-513c-5p, hsa-miR-514b-5p, hsa-miR-520f-5p, hsa-miR-5586-3p,
hsa-miR-561-5p, hsa-miR-564, hsa-miR-6512-3p, hsa-miR-6513-5p, hsa-miR-661, hsa-miR-665, hsa-miR-6720-5p, hsa-miR-6729-5p, hsa-miR-6745, hsa-miR-6779-5p, hsa-miR-6780a-5p, hsa-miR-6785-5p, hsa-miR-6788-5p, hsa-miR-6799-5p, hsa-miR-6808-5p, hsa-miR-6827-3p, hsa-miR-6830-5p, hsa-miR-6849-3p, hsa-miR-6864-3p, hsa-miR-6883-5p, hsa-miR-6884-5p, hsa-miR-6893-5p, hsa-miR-7106-5p, hsa-miR-7112-5p, hsa-miR-7160-5p,
hsa-miR-759, hsa-miR-766-3p, hsa-miR-7703, hsa-miR-7843-3p, hsa-miR-7977, hsa-miR-8485, hsa-miR-873-3p, hsa-miR-873-5p, hsa-miR-887-5p, hsa-miR-939-3p, hsa-miR-940, hsa-miR-98-5p

microRNA set: trans-Golgi network transport vesicle membrane (GO:0012510)
